Organism: Mus musculus
Source: MSigDB 2026.2.Mm, GO biological process

Members (7):
- Cenpv (centromere protein V)
- Dicer1 (dicer 1, ribonuclease type III)
- G2e3 (G2/M-phase specific E3 ubiquitin ligase)
- Hells (helicase, lymphoid specific)
- Sirt6 (sirtuin 6)
- Suv39h1 (suppressor of variegation 3-9 1)
- Suv39h2 (suppressor of variegation 3-9 2)

Set: GOBP_PERICENTRIC_HETEROCHROMATIN_FORMATION
pericentric heterochromatin formation
Exact source: GO:0031508
